Relations of Homo sapiens RNF152 in MSigDB transcription factor motif sets, through Pathway Commons

RNF152 has its expression controlled by CEBPA; ETS2; IL10; LEF1; MYOG; NR3C1; SMAD1; TCF3; TGIF1.